# xrcc2

Organism: Homo sapiens
Source: Harmonizome dataset GeneRIF Biological Term Annotations
Set type: biological term
Association: gene-biological term associations from literature-supported statements describing functions of genes
Measurement: association by literature curation

X-ray repair complementing defective repair in Chinese hamster cells 2. This gene encodes a member of the RecA/Rad51-related protein family that participates in homologous recombination to maintain chromosome stability and repair DNA damage. This gene is involved in the repair of DNA double-strand breaks by homologous recombination and it functionally complements Chinese hamster irs1, a repair-deficient mutant that exhibits hypersensitivity to a number of different DNA-damaging agents. [provided by RefSeq, Jul 2008] (NCBI Entrez Gene Database, 7516)

Genes (7):
ATR, XRCC3, RAD51D, XRCC1, XRCC2, HELQ, RAD51
